ELOA
Homo sapiens, miEAA, miRTarBase mature

microRNAs (25):
- hsa-let-7f-5p
- hsa-miR-1252-3p
- hsa-miR-125b-2-3p
- hsa-miR-192-5p
- hsa-miR-193b-3p
- hsa-miR-215-5p
- hsa-miR-25-3p
- hsa-miR-32-5p
- hsa-miR-320b
- hsa-miR-363-3p
- hsa-miR-3646
- hsa-miR-367-3p
- hsa-miR-3671
- hsa-miR-4677-3p
- hsa-miR-4760-3p
- hsa-miR-4786-5p
- hsa-miR-4793-5p
- hsa-miR-484
- hsa-miR-5196-3p
- hsa-miR-585-5p
- hsa-miR-587
- hsa-miR-607
- hsa-miR-769-5p
- hsa-miR-92a-3p
- hsa-miR-92b-3p
